Organism: Danio rerio
Source: Gene Ontology annotations
Aspect: biological process
Evidence codes: IBA biological aspect of ancestor; IDA direct assay; IEA electronic annotation; IEP expression pattern; IGI genetic interaction; IMP mutant phenotype; ISS sequence or structural similarity

Genes annotated directly (28):
- ntrk3a (neurotrophic tyrosine kinase, receptor, type 3a): acts upstream of or within, IEP PMID:11023682
- cbln5: acts upstream of or within, IDA PMID:18514183; IMP PMID:18514183
- c1ql4l (complement component 1, q subcomponent-like 4 like): acts upstream of or within, IDA PMID:18514183; IMP PMID:18514183
- api5 (apoptosis inhibitor 5): involved in, IBA; IEA
- nes (nestin): acts upstream of or within, IMP PMID:20174467 | involved in, IMP PMID:20174467
- yap1 (Yes1 associated transcriptional regulator): involved in, IMP PMID:23494967
- tiprl (TIP41, TOR signaling pathway regulator-like (S. cerevisiae)): acts upstream of or within, IMP PMID:22841785
- spast (spastin): acts upstream of or within, IMP PMID:16893913
- acd (ACD shelterin complex subunit and telomerase recruitment factor): acts upstream of or within, IMP PMID:21311760
- brca2 (BRCA2 DNA repair associated): acts upstream of or within, IMP PMID:32284789
- rhoab (ras homolog gene family, member Ab): acts upstream of or within, IMP PMID:17873909
- naa35 (N-alpha-acetyltransferase 35, NatC auxiliary subunit): acts upstream of or within, IMP PMID:16484612 | involved in, IBA
- yaf2 (YY1 associated factor 2): acts upstream of or within, IMP PMID:16891308
- snx7 (sorting nexin 7): acts upstream of or within, IMP PMID:22213104
- apex1 (apurinic/apyrimidinic endodeoxyribonuclease 1): acts upstream of or within, IMP PMID:16966376
- mdm2 (MDM2 proto-oncogene): acts upstream of or within, IMP PMID:20075382 | involved in, IEA
- chuk (component of inhibitor of nuclear factor kappa B kinase complex): acts upstream of or within, IMP PMID:16051172
- cryabb (crystallin, alpha B, b): involved in, IBA; IEA
- ddb1 (damage specific DNA binding protein 1): acts upstream of or within, IMP PMID:26225764
- rela (RELA proto-oncogene, NF-kB subunit a): acts upstream of or within, IMP PMID:19307597
- bcl2l10 (BCL2 like 10): acts upstream of or within, IDA PMID:16282981; IMP PMID:16282981; IGI with bcl2l16 PMID:24778760
- xrcc5 (X-ray repair complementing 5): acts upstream of or within, IMP PMID:15914672; IMP PMID:17638406
- toporsa (topoisomerase I binding, arginine/serine-rich a): involved in, IMP PMID:21159800
- ppm1kb (protein phosphatase, Mg2+/Mn2+ dependent 1Kb): acts upstream of or within, IMP PMID:17374715
- fgf3 (fibroblast growth factor 3): acts upstream of or within, IMP PMID:15229178
- heatr1 (HEAT repeat containing 1): acts upstream of or within, IMP PMID:16531401
- grinab (glutamate ionotropic receptor NMDA type subunit associated protein 1b): acts upstream of or within, IDA PMID:22240901
- psenen (presenilin enhancer, gamma-secretase subunit): acts upstream of or within, IMP PMID:16507571

Genes annotated directly: involved in, IEA; IBA (4):
pim3, pim2, pimr68, pimr100

Genes annotated directly: involved in, IBA (46):
- akt3b (AKT serine/threonine kinase 3b)
- arel1 (apoptosis resistant E3 ubiquitin protein ligase 1)
- bcl2b (BCL2 apoptosis regulator b)
- bcl2l16 (BCL2 like 16)
- capn12 (calpain 12)
- capn3b (calpain 3b)
- casp17 (caspase 17, apoptosis-related cysteine peptidase)
- casp3b (caspase 3, apoptosis-related cysteine peptidase b)
- dstyk (dual serine/threonine and tyrosine protein kinase)
- erbb3a (erb-b2 receptor tyrosine kinase 3a)
- hgfa (hepatocyte growth factor a)
- pimr109 (Pim proto-oncogene, serine/threonine kinase, related 109)
- pimr117 (Pim proto-oncogene, serine/threonine kinase, related 117)
- pimr124 (Pim proto-oncogene, serine/threonine kinase, related 124)
- pimr140 (Pim proto-oncogene, serine/threonine kinase, related 140)
- pimr141 (Pim proto-oncogene, serine/threonine kinase, related 141)
- pimr142 (Pim proto-oncogene, serine/threonine kinase, related 142)
- pimr151 (Pim proto-oncogene, serine/threonine kinase, related 151)
- pimr154 (Pim proto-oncogene, serine/threonine kinase, related 154)
- pimr156 (Pim proto-oncogene, serine/threonine kinase, related 156)
- pimr157 (Pim proto-oncogene, serine/threonine kinase, related 157)
- pimr158 (Pim proto-oncogene, serine/threonine kinase, related 158)
- pimr167 (Pim proto-oncogene, serine/threonine kinase, related 167)
- pimr175 (Pim proto-oncogene, serine/threonine kinase, related 175)
- pimr211 (Pim proto-oncogene, serine/threonine kinase, related 211)
- pimr64 (Pim proto-oncogene, serine/threonine kinase, related 64)
- pimr65 (Pim proto-oncogene, serine/threonine kinase, related 65)
- pimr66 (Pim proto-oncogene, serine/threonine kinase, related 66)
- pimr67 (Pim proto-oncogene, serine/threonine kinase, related 67)
- pimr81 (Pim proto-oncogene, serine/threonine kinase, related 81)
- ptmaa (prothymosin alpha a)
- ptmab (prothymosin alpha b)
- selenow2b (selenoprotein W, 2b)
- sh3rf1 (SH3 domain containing ring finger 1)
- sh3rf2 (SH3 domain containing ring finger 2)
- si:ch211-222l21.1 (si:ch211-222l21.1)
- si:ch73-383l1.1 (si:ch73-383l1.1)
- si:ch73-40a2.1 (si:ch73-40a2.1)
- si:dkey-112g5.3 (si:dkey-112g5.3)
- si:dkey-1k23.3 (si:dkey-1k23.3)
- si:dkey-265c15.9 (si:dkey-265c15.9)
- si:dkey-93l1.6 (si:dkey-93l1.6)
- tfap2a (transcription factor AP-2 alpha)
- triap1 (TP53 regulated inhibitor of apoptosis 1)
- tsc22d1 (TSC22 domain family, member 1)
- ube2z (ubiquitin-conjugating enzyme E2Z)

Genes annotated directly: involved in, ISS (4):
- cops5 (COP9 signalosome subunit 5)
- naa38 (N-alpha-acetyltransferase 38, NatC auxiliary subunit)
- prdm9 (PR domain containing 9)
- supv3l1 (SUV3-like helicase)

Genes annotated directly: involved in, IEA (13):
- mapk7 (mitogen-activated protein kinase 7)
- lrrc14b (leucine rich repeat containing 14B)
- phip (PHIP subunit of CUL4-Ring ligase complex)
- mtdhb (metadherin b)
- faimb
- tnfrsf18 (tumor necrosis factor receptor superfamily, member 18)
- lamtor5 (late endosomal/lysosomal adaptor, MAPK and MTOR activator 5)
- chd8 (chromodomain helicase DNA binding protein 8)
- birc6 (baculoviral IAP repeat containing 6)
- ciapin1 (cytokine induced apoptosis inhibitor 1)
- mdm4 (MDM4 regulator of p53)
- kif14 (kinesin family member 14)
- erbb4a (erb-b2 receptor tyrosine kinase 4a)

Further genes annotated to more specific terms (40):
bcor, yju2, cpeb4a, src, ntf4, tmbim1a, kdm5c, ntf3, vstm2la, bcl6aa, si:ch211-284o19.8, snx13, tpt1, tmbim6, vax1, rnf2, ngfa, cdk10, faim2b, rnf34a, ngfb, hyou1, gper1, syvn1, aurkb,
gdnfa, vax2, nme5, agap2, rnf34b, mpv17l, herpud1, crlf1b, ogg1, glra4a, ddias, tsc22d3, cntf, vstm2lb, retreg1

GO term: negative regulation of apoptotic process
Any process that stops, prevents, or reduces the frequency, rate or extent of cell death by apoptotic process.
Identifier: GO:0043066
Synonyms: anti-apoptosis; down regulation of apoptosis; down-regulation of apoptosis; downregulation of apoptosis
Parent terms: is a regulation of apoptotic process; is a negative regulation of programmed cell death
Regulates: negatively regulates apoptotic process
Child terms with annotated genes: negative regulation of muscle cell apoptotic process (1); negative regulation of neuron apoptotic process (23); negative regulation of epithelial cell apoptotic process (1); negative regulation of leukocyte apoptotic process (2); negative regulation of apoptotic signaling pathway (23)
